PRDM14 (PR/SET domain 14)
Homo sapiens, ChEA3 tissue library, colon

Content: genes co-expressed with the factor in samples of this tissue

Co-expressed genes (300):
NXNL2, SCRG1, FBXO40, IQCF3, SLC7A14, PLA2G4D, FBXO15, TGM5, ERVW-1, ZFP42, ZC3H11D, XKR5, SULT1C5P, TRAPPC3L, EML6, CFAP69, GOLGA8IP, GPR137C, SPTLC3, CASP14, RP5-1000K24.2, GLB1L3, EFCAB6, SEC14L6, SRARP,
CYB5R5, TMEM213, CCDC30, BSND, GLIPR1L2, TPRXL, RPS4XP5, GRM1, PGBD2, POTEC, DRC8, CYP46A1, ST8SIA5, OPRM1, ZYG11A, CCDC144A, KIF6, OR4N3P, AP002962.1, AP003068.18, ADAMTS16, KLRD1, CTCFL, CDH7, ADAM32,
CTD-2206N4.4, MCF2L2, CNDP1, TRPM1, TEX35, CCDC169, PLEKHD1, PCDHA4, MGAT4C, DYNAP, TOGARAM2, CSMD3, TBC1D7, TMC2, FGF13, OR7D2, L2HGDH, ZNF626, ADGRD2, C12orf60, RPS2P45, SLC1A6, SPATA6L, AC004076.7, RP11-44F14.1,
SLC24A2, TMPRSS11B, ZKSCAN3, CACNA1A, ZNF826P, TCAF2, CPN2, GPR26, DNM1P46, HTN1, RP11-597G23.1, TNFRSF9, PKD1L2, SSTR2, CFL1P1, GTF2IP7, FBXO48, PPP5D1P, CFAP221, EPPIN, ATP5F1AP10, CFAP251, CGA, FGF12, ZNF493,
ZNF471, OLA1P3, KCNV1, DSCAM, BEND6, CLN5, TCTN1, ZNF99, SFT2D3, ZNF780A, RP11-99A14.1, ZNF480, SLC22A2, OR10T1P, RP11-402K9.1, OR11A1, SRD5A1, RP11-169L17.3, ACBD7, TECRL, ANKRD7, SLC19A4P, RP11-678L1.1, RILPL1, TTC7B,
MDGA2, DNAH11, CTB-167G5.6, AP006285.1, AP006285.2, LRTM3, CTD-2554C21.2, PINLYP, PARP15, RP11-484L7.2, FAM227A, LDHAL6CP, HTRA4, RGSL1, CEP89, KIR3DX1, ZNF37BP, ZNF716, TMEM78, EFCAB12, APELA, CCL16, CCDC38, CCDC122, ZNF568,
ACOXL, HYDIN, SLFN12L, CIMIP5, HNRNPA1P54, CACNB4, TIGD1, LCMT2, CPAMD8, KCNJ14, TCF23, AC008072.1, ANKRD18B, FAM228B, CFAP107, RP11-574M7.1, MYO15A, PCDHGA8, LIN28A, HYAL4, ASPA, C2CD3, TPH2, SIGLEC15, RP11-484L7.1,
FBXW12, PLA2G2C, BTBD7P1, RP11-354K4.1, ZNF445, INTU, SFXN2, UNC13C, ZNF667, POU5F2, CYP4F8, RP11-266L9.1, PRDM7, ZNF891, OR4A49P, YWHAQP5, LCLAT1, ZNHIT3, C2orf92, KCNA7, ZNF542P, GPR83, STK31, AC074141.3, FAM110D,
HSP90AB7P, ORC6, KIN, RP11-58E21.1, CTD-2062F14.2, RP11-429P3.2, STRC, TTC34, ANKRD20A8P, FAM47E, TP63, AP4S1, ZNF419, SCD5, CFAP92, WHAMMP2, RP11-453N18.1, ZNF382, PGBD4, RP11-386I23.1, SV2C, SLC36A3, ZSCAN30, ANKLE1, A2ML1,
ZNF774, BEST3, RP11-74M13.4, SPATA31A7, AVL9, ETFBKMT, ABCC9, AC063976.7, ANKRD30A, GALR1, ZNF37A, ZNF225, PLEKHA1, RP11-583F2.1, CFAP206, UNC45B, OR8S1, MAGI2, NFX1, TMPRSS12, MTRFR, SNTG1, GYG2P1, WHAMMP3, DENND2C,
TNR, DNAH12, HRH4, ASB18, SLITRK5, CYP1A2, LINC02898, RP11-805L22.2, ZNF333, GNRHR2, ARHGAP28, ATAD3C, UNC80, RP11-606M12.1, RPS3AP24, MORN3, PCDH15, NPFFR1, BEND2, RP5-859M6.1, CA6, RAX2, SAG, ZNF233, PATE2,
XRCC2, KCNG4, PLEKHA5, DNMT3A, PNLIPRP1, AC008132.13, GCSAML, SCART1, CCDC81, RGS22, RP11-507M3.1, FRMPD2, ZNF562, CD300LD, SV2B, ZBTB8B, RP11-294O2.1, DELEC1, ARMC10, RHD, SHISA9, FAM151B, CNGB1, USP8, ZNF527
